Organism: Homo sapiens
Source: Enrichr library Enrichr Users Contributed Lists 2020
Set type: gene lists contributed by users
Resource: https://maayanlab.cloud/Enrichr

Genes (206):
ACTC1, ADAM11, ADAM23, ADAMTS12, ADAMTS19, ADAMTS20, AFAP1L1, AFP, ALPK2, ANKRD63, ANLN, ANO4, ARSI, B4GALNT3, BAMBI, BMP5, BMP7, BMPER, BRINP3, CA14, CACNA1G, CBLN2, CBX2, CCDC141, CDH11,
CDH2, CENPM, CKAP2, CLDN6, CNTN5, CNTN6, COL26A1, COL2A1, COL3A1, COL6A6, COL9A1, COLEC11, CORIN, CPXM1, CRIP1, CRIPTO, CRIPTO3, CTNNA3, DGKI, DKK2, DPF3, DPPA4, DPYSL4, E2F1, E2F8,
EFNB3, ERBB4, ETV1, F2RL2, FAM171A2, FBN2, FGF12, FGF16, FGF18, FGF23, FHOD3, FILIP1, FITM1, FOXM1, FPGT-TNNI3K, FRAS1, FREM1, FREM2, FSD2, FZD2, GATA4, GATA5, GATA6, GDF6, GJA3,
GJA5, GLP1R, GPR22, GTSE1, HACD1, HAND1, HAND2, HAPLN1, HAS2, HBE1, HBZ, HCN4, HCRTR2, HEY2, HMGA2, HOXB1, HSPB2, HSPB3, HUNK, IGDCC3, IGSF3, IL1RAPL1, IQGAP3, IRX4, ITGB1BP2,
JPH2, KCNE5, KCNH7, KIF20A, KIF26B, KISS1, KLHL13, LPAR4, LRRC10, LRRC55, LYPD6, MDFI, MDK, MEST, MEX3A, MFAP2, MIXL1, MMP11, MMP15, MMP16, MPPED2, MTUS2, MYCN, MYH7B, MYL3,
MYL4, MYL7, MYLK3, MYOCD, NCAM1, NDST4, NID2, NKX2-5, NKX2-6, NOG, NPPC, NREP, NTN3, NXPH2, PCDH20, PIF1, PIMREG, PKP2, PLAC1, PLXNA4, POPDC1, POPDC2, POSTN, PPARGC1A, PPP1R14C,
PPP1R3C, PRSS35, PTGES3L, PTN, PTPRD, PTTG1, PTTG2, PTTG3P, RASL10B, RBM20, RBM24, RCOR2, RCSD1, RIMKLA, RIPPLY3, ROBO2, RRAD, SCT, SEMA3A, SEMA5B, SFRP1, SGPP2, SH3BGR, SHD, SLC27A6,
SLC35D3, SLC45A2, SLC8A1, SMPX, SMYD1, SNCAIP, SORBS2, SOX11, SPHKAP, SPSB4, ST8SIA2, STMN1, SYTL5, TBX20, TBX5, TMEM163, TMSB15A, TNFRSF19, TNNI3K, TPM1, TRH, TRIM55, TULP1, UBE2C, UNC45B,
VCAN, WNT11, XKR5, ZBTB8B, ZFP57, ZSCAN10

Set: Embryonic Heart GINI
